Gene set: LINC01556
Organism: Homo sapiens
Source: Enrichr library lncHUB lncRNA Co-Expression
Set type: genes whose expression correlates most with the named gene across public RNA-seq samples
Resource: https://amp.pharm.mssm.edu/lnchub/

Genes (100):
AARS2, ALG1, ATP5MC1, ATP5MF, ATP5MF-PTCD1, BATF2, BLOC1S4, BOLA2, BOLA2-SMG1P6, BOLA2B, BOLA3, CCND3, CENPS, CENPX, CIAO2B, CKLF, CKLF-CMTM1, CLIC1, COA3, COA4, COX5B, COX7A2, CYBA, CYC1, DCTPP1,
DDX52, DNPEP, DNPH1, EEF2KMT, ELOB, F8A3, FOXB1, HDDC3, IFI35, KCNJ13, KRTCAP3, LINC01556, LIPT2, MAD2L1BP, MCRIP2, METTL23, METTL26, MOGAT1, MRPL11, MRPL12, MRPL14, MRPL58, MRPS18A, MRPS34, MXD3,
NDUFAB1, NDUFB10, NFKBIE, OXLD1, PAM16, PDCD6, PDZD11, PGP, PPP1R16A, PPP1R35, PPP4C, PRELID1, PRR13, PSMA5, PSMB10, PSMB8, PSMB9, PSME1, PSME2, PYCR3, RAB5IF, RBIS, RNF181, ROMO1, RPA3,
RPL26L1, RPL27, RSPH9, SLC15A1, SLC39A4, SLX1A, SLX1B, SMIM22, SNRPG, TAF8, TIMM8B, TLCD1, TMEM126A, TMEM179B, TMEM223, TMEM238, TOMM6, TRIM27, UFSP1, UQCC4, YDJC, ZDHHC11, ZDHHC11B, ZNF771, ZSCAN16
